# Vaccinia virus TNF-alpha-receptor-like protein

Organism: Homo sapiens
Source: Enrichr library Virus-Host PPI P-HIPSTer 2020
Set type: human proteins that interact, or are predicted to interact, with a virus or viral protein
Resource: http://phipster.org/

Genes (12):
- BAG3 (BAG cochaperone 3)
- BRCA1 (BRCA1 DNA repair associated)
- CD8A (CD8 subunit alpha)
- ELAVL1 (ELAV like RNA binding protein 1)
- ESR1 (estrogen receptor 1)
- FN1 (fibronectin 1)
- GRB2 (growth factor receptor bound protein 2)
- SQSTM1 (sequestosome 1)
- SRC (SRC proto-oncogene, non-receptor tyrosine kinase)
- STAT1 (signal transducer and activator of transcription 1)
- STAT3 (signal transducer and activator of transcription 3)
- TUBB (tubulin beta class I)
